Relations of Homo sapiens GTF2E1 in curated interaction databases, through Pathway Commons

GTF2E1 interacts with AARSD1 (BioGRID) [PMID 22863883]; ACBD3 (BioGRID) [PMID 22863883]; ACTA1 (HPRD) [PMID 11780067]; ACTC1 (BioGRID) [PMID 30890647]; ACTL6A (HPRD) [PMID 11780067]; ANAPC5 (BioGRID) [PMID 26344197]; APP (BioGRID) [PMID 21832049]; ARC (HPRD) [PMID 11780067]; ATF7IP (BioGRID) [PMID 19106100, 26344197]; BRCA1 (BioGRID) [PMID 9159119]; BRD4 (BioGRID) [PMID 32416067]; CBFA2T2 (IntAct/BioGRID) [PMID 20211142]; CBX3 (BioGRID) [PMID 34079125]; CCNH (IntAct) [PMID 33707221]; CDC14B (IntAct/BioGRID) [PMID 27880917]; CDK7 (IntAct/BioGRID) [PMID 15282296, 23064645, 25492609, 29568061, 33707221]; CDK8 (IntAct/BioGRID) [PMID 29568061]; CHUK (BioGRID) [PMID 33961781]; COIL (BioGRID) [PMID 34079125]; CTDP1 (HPRD) [PMID 9765293]; DDX23 (BioGRID) [PMID 34079125]; DRAP1 (BioGRID) [PMID 35831314]; EEF1G (BioGRID) [PMID 26344197]; EFTUD2 (BioGRID) [PMID 22863883, 28515276]; ELAVL1 (BioGRID) [PMID 19322201].
GTF2E1 interacts with ERCC2 (IntAct/DIP/BioGRID) [PMID 25492609, 27193682, 33707221]; ERCC3 (IntAct/DIP/BioGRID/HPRD) [PMID 7926747, 8152490, 25492609, 27193682, 33707221]; EWSR1 (BioGRID) [PMID 24999758]; FAS (BioGRID) [PMID 34917906]; FCGRT (BioGRID) [PMID 33961781]; GTF2A1 (IntAct/DIP/BioGRID/HPRD) [PMID 11509574, 11780067, 27193682, 33707221, 35831314]; GTF2A2 (IntAct/DIP/HPRD) [PMID 11509574, 27193682, 33707221]; GTF2B (IntAct/DIP/BioGRID/HPRD) [PMID 9159119, 9765293, 11113176, 11780067, 25492609, 27193682 and 1 more]; GTF2E2 (IntAct/DIP/BioGRID/HPRD) [PMID 7926747, 9677423, 11113176, 11780067, 12665589, 16547462 and 10 more]; GTF2F1 (IntAct/DIP/BioGRID/HPRD) [PMID 7926747, 9121429, 9159119, 9765293, 11780067, 25492609 and 3 more]; GTF2F2 (IntAct/DIP/BioGRID/HPRD) [PMID 7926747, 11113176, 25492609, 27193682, 33707221, 35831314]; GTF2H1 (IntAct/DIP/BioGRID/HPRD) [PMID 9765293, 11113176, 18160537, 18354501, 25492609, 32296183 and 1 more]; GTF2H2 (IntAct/DIP/BioGRID) [PMID 25492609, 27193682, 33707221]; GTF2H3 (IntAct/DIP/BioGRID) [PMID 25492609, 27193682, 33707221]; GTF2H4 (IntAct/DIP/BioGRID/HPRD) [PMID 9159119, 11113176, 11780067, 27193682, 33707221]; GTF2H5 (IntAct/DIP/BioGRID) [PMID 25492609, 27193682, 33707221]; H3-3A (BioGRID) [PMID 36089195]; H3-3B (BioGRID) [PMID 36089195]; H3C1 (IntAct/BioGRID) [PMID 29568061, 36089195]; H3C10 (IntAct/BioGRID) [PMID 29568061, 36089195]; H3C11 (IntAct/BioGRID) [PMID 29568061, 36089195]; H3C12 (IntAct/BioGRID) [PMID 29568061, 36089195]; H3C2 (IntAct/BioGRID) [PMID 29568061, 36089195]; H3C3 (IntAct/BioGRID) [PMID 29568061, 36089195]; H3C4 (IntAct/BioGRID) [PMID 29568061, 36089195].
GTF2E1 interacts with H3C6 (IntAct/BioGRID) [PMID 29568061, 36089195]; H3C7 (IntAct/BioGRID) [PMID 29568061, 36089195]; H3C8 (IntAct/BioGRID) [PMID 29568061, 36089195]; HARS1 (BioGRID) [PMID 22863883]; HNF1A (BIND) [PMID 14988562]; HNF4A (BIND) [PMID 14988562]; IKBKB (BioGRID) [PMID 33961781]; IKBKG (IntAct/BioGRID) [PMID 20211142, 33961781]; LMNA (BioGRID) [PMID 34079125]; MED1 (HPRD) [PMID 11780067]; MED10 (IntAct) [PMID 33707221]; MED11 (IntAct) [PMID 33707221]; MED14 (IntAct) [PMID 33707221]; MED15 (IntAct) [PMID 33707221]; MED16 (IntAct) [PMID 33707221]; MED17 (IntAct/BioGRID) [PMID 33707221, 33961781]; MED18 (IntAct) [PMID 33707221]; MED19 (IntAct) [PMID 33707221]; MED20 (IntAct) [PMID 33707221]; MED21 (IntAct/BioGRID/HPRD) [PMID 9159119, 11780067, 33707221]; MED22 (IntAct) [PMID 33707221]; MED23 (IntAct) [PMID 33707221]; MED24 (IntAct) [PMID 33707221]; MED25 (IntAct) [PMID 33707221]; MED27 (IntAct) [PMID 33707221].
GTF2E1 interacts with MED28 (IntAct) [PMID 33707221]; MED29 (IntAct) [PMID 33707221]; MED30 (IntAct) [PMID 33707221]; MED31 (IntAct) [PMID 33707221]; MED4 (IntAct) [PMID 33707221]; MED6 (IntAct) [PMID 33707221]; MED7 (IntAct) [PMID 33707221]; MED8 (IntAct) [PMID 33707221]; MED9 (IntAct) [PMID 33707221]; MNAT1 (IntAct) [PMID 33707221]; NAA40 (BioGRID) [PMID 33916271]; NRARP (IntAct/BioGRID) [PMID 32296183]; NSUN2 (BioGRID) [PMID 22863883]; NUP50 (BioGRID) [PMID 34079125]; OGT (BioGRID) [PMID 32994395]; ONECUT1 (BIND) [PMID 14988562]; OXR1 (BioGRID) [PMID 22863883]; P4HA1 (IntAct/BioGRID) [PMID 30021884]; PARP1 (BioGRID) [PMID 34079125]; PCBD2 (IntAct/BioGRID) [PMID 20211142]; PML (BioGRID) [PMID 34795231]; POLR1E (BioGRID) [PMID 34079125]; POLR1G (BioGRID) [PMID 34079125]; POLR2A (IntAct/DIP/BioGRID/HPRD) [PMID 7926747, 9159119, 9765293, 27193682, 33707221, 35831314]; POLR2B (IntAct/DIP/BioGRID) [PMID 27193682, 33707221, 35831314].
GTF2E1 interacts with POLR2C (IntAct/DIP) [PMID 27193682, 33707221]; POLR2D (IntAct/DIP) [PMID 27193682, 33707221]; POLR2E (IntAct/DIP/BioGRID) [PMID 27193682, 33707221, 35831314]; POLR2F (IntAct/DIP) [PMID 27193682, 33707221]; POLR2G (IntAct/DIP/BioGRID) [PMID 27193682, 33707221, 35831314]; POLR2H (IntAct/DIP/BioGRID) [PMID 27193682, 33707221, 35831314]; POLR2I (IntAct/DIP) [PMID 27193682, 33707221]; POLR2J (IntAct/DIP) [PMID 27193682, 33707221]; POLR2K (IntAct/DIP/BioGRID) [PMID 27193682, 33707221, 35831314]; POLR2L (IntAct/DIP) [PMID 27193682, 33707221]; PPP3CA (IntAct) [PMID 19422382]; PTGES3L-AARSD1 (BioGRID) [PMID 22863883]; RPUSD2 (BioGRID) [PMID 22863883]; SARS1 (BioGRID) [PMID 22863883]; SETD7 (BioGRID) [PMID 35831314]; SH3GL1 (BioGRID) [PMID 22863883]; SH3GLB2 (BioGRID) [PMID 22863883]; SLC45A2 (IntAct/BioGRID) [PMID 28514442]; SMARCA2 (BioGRID) [PMID 35831314]; SMARCA4 (HPRD) [PMID 11780067]; SMARCB1 (BioGRID/HPRD) [PMID 11780067, 35831314]; SMARCC1 (BioGRID/HPRD) [PMID 11780067, 35831314]; SMARCC2 (BioGRID/HPRD) [PMID 11780067, 35831314]; SMARCD1 (HPRD) [PMID 11780067]; SMARCE1 (HPRD) [PMID 11780067].
GTF2E1 interacts with SND1 (BioGRID/HPRD) [PMID 7651391]; SNF8 (BioGRID) [PMID 22863883]; SRPK2 (IntAct/BioGRID) [PMID 23602568]; SRRM1 (BioGRID) [PMID 26344197]; TAF1 (BioGRID/HPRD) [PMID 7926747, 9765293, 11780067]; TAF11 (BioGRID) [PMID 9159119]; TAF6 (BioGRID/HPRD) [PMID 7667268, 7926747]; TAF7 (BioGRID) [PMID 35831314]; TBC1D21 (IntAct/BioGRID) [PMID 32296183]; TBP (IntAct/DIP/BioGRID/HPRD) [PMID 7926747, 9159119, 11113176, 25492609, 27193682, 33707221]; TCEA1 (IntAct/DIP/BioGRID/HPRD) [PMID 9305922, 10454562, 27193682, 35831314]; TLE5 (BioGRID/HPRD) [PMID 11416139]; TP53 (BioGRID) [PMID 35831314]; TRIM15 (IntAct/BioGRID) [PMID 20211142]; TRIM24 (BioGRID/HPRD) [PMID 9632676]; TRIM29 (IntAct/BioGRID) [PMID 20211142]; TRIM67 (BioGRID) [PMID 36215168]; TTC1 (BioGRID) [PMID 22863883]; TUBB (HPRD) [PMID 11780067]; WDR70 (BioGRID) [PMID 35831314]; XPO5 (BioGRID) [PMID 22863883]; XRCC6 (BioGRID) [PMID 30585729]; ZBTB9 (IntAct/BioGRID) [PMID 20211142]; ZNF330 (BioGRID) [PMID 34079125]; ZRANB1 (BioGRID) [PMID 35944360].
GTF2E1 interacts with ZSCAN1 (IntAct/BioGRID) [PMID 20211142].
GTF2E1 is in a complex with BRCA1 (CORUM) [PMID 9159119]; CCNC (CORUM) [PMID 9710619]; CDK8 (CORUM) [PMID 9710619]; DRAP1 (CORUM) [PMID 9710619]; ERCC2 (CORUM) [PMID 9159119, 9305922]; ERCC3 (CORUM) [PMID 9159119, 9305922]; GTF2B (CORUM) [PMID 9159119, 9305922, 9710619]; GTF2E2 (IntAct/CORUM) [PMID 9159119, 9305922, 9836642, 14681455, 27639436]; GTF2F1 (CORUM) [PMID 9159119, 9305922, 9710619]; GTF2F2 (CORUM) [PMID 9159119, 9305922]; GTF2H1 (CORUM) [PMID 9159119, 9305922, 9710619]; GTF2H2 (CORUM) [PMID 9159119, 9305922]; GTF2H3 (CORUM) [PMID 9159119, 9305922]; GTF2H4 (CORUM) [PMID 9159119, 9305922]; MED21 (CORUM) [PMID 9159119, 9710619]; PCSK4 (CORUM) [PMID 9710619]; POLR2A (CORUM) [PMID 9159119, 9305922, 9710619]; POLR2B (CORUM) [PMID 9159119, 9305922]; POLR2C (CORUM) [PMID 9159119, 9305922]; POLR2D (CORUM) [PMID 9159119, 9305922]; POLR2E (CORUM) [PMID 9159119, 9305922]; POLR2F (CORUM) [PMID 9159119, 9305922]; POLR2G (CORUM) [PMID 9159119, 9305922]; POLR2H (CORUM) [PMID 9159119, 9305922]; POLR2I (CORUM) [PMID 9159119, 9305922].
GTF2E1 is in a complex with POLR2J (CORUM) [PMID 9159119, 9305922]; POLR2K (CORUM) [PMID 9159119, 9305922]; POLR2L (CORUM) [PMID 9159119, 9305922]; SMARCA2 (CORUM) [PMID 9710619]; SMARCB1 (CORUM) [PMID 9710619]; SMARCC1 (CORUM) [PMID 9710619]; SMARCC2 (CORUM) [PMID 9710619]; SMARCD1 (CORUM) [PMID 9710619]; TBP (CORUM) [PMID 9159119, 9305922, 9710619].